microRNA set: GAGGGGC
Species: Rattus norvegicus
Database: miEAA, miRBase Seed family mature

microRNAs (2):
- rno-miR-3573-5p
- rno-miR-423-5p
